# PATL1

Organism: Homo sapiens
Source: Harmonizome dataset Pathway Commons Protein-Protein Interactions
Set type: interacting protein
Association: protein-protein associations from low-throughput or high-throughput protein-protein interaction data
Measurement: association by data aggregation

protein associated with topoisomerase II homolog 1 (yeast).  (NCBI Entrez Gene Database, 219988)

Genes (301):
HNRNPL TIAL1 AP2M1 RPS8 RNMT HNRNPU H4C6 EHHADH DAZAP1 DCP2 DDX3X LYZ MGME1 DDX6 PCBP2 NRF1 POLR3C HNRNPH2 EIF4H C1QBP MARK2 FUBP1 KLC2 GTF2I CCDC59
ANXA2 LSM7 RPS7 LRRC59 ELAVL1 THAP11 POLR3A AP2A1 HNRNPA1 HNRNPR POLR1C FBL SRSF4 TRMT61A RPS25 YBX3 DCP1B RPL19 XRCC5 SMARCAL1 EMG1 SUB1 WWOX HNRNPA2B1 HMGB2
MTOR SRSF3 XRN2 PHF20 SRP14 DIS3 PECR EXOSC7 PRKDC UBC RPL27A SRSF5 HNRNPA0 RPS2 TSLIG3B DHX9 SNRPD2 RPS4X DNAJC9 NONO FGFBP1 APP RPL24 POLR3E PARP1
DDX55 TIA1 RFC1 XRN1 POLR3B PARN PUF60 RPL5 RPS9 LSM3 HNRNPM PNKP MRPL16 HNRNPD UBA52 RPL36A CIRBP PABPC1 SNRNP200 H1-0 RBM19 RPS4Y2 MRPS2 CSTF3 SART1
RPS14 HDLBP IGF2BP1 LARS1 IGF2BP3 USP10 G3BP1 HNRNPF PTBP1 RPA1 DDX1 ILF3 TRMT112 QARS G3BP2 MATR3 MOGS RTCA RPS24 SGF29 RBM3 RARS1 RPL38 ZC3H15 MAP4
SRSF2 RPS29 HNRNPLL HADHA RPA2 FCF1 DDX18 EPRS1 LSM2 RPS10 SLIRP MRPS7 ILF2 PTBP3 U2AF1 HNRNPK DUS3L GRSF1 CPSF6 LAMA5 DIS3L2 SF3A1 ZNF787 NOP16 ERI1
METTL17 POLR2E XRCC6 MRPS12 ZC2HC1A SREK1 CELF1 H1-2 RPS28 ASPH RBM39 STAU1 RPS3A RTRAF RPA3 MRPS23 HSPA8 RBMX POLG SSBP1 HNRNPAB SRSF11 CPSF7 RPL35 UPF1
RPS15A RPS3 EDC3 RTCB CAPRIN1 CDKN2AIP RPL8 RPS18 RPS19BP1 ZC3H14 MSH3 KHDRBS1 NUDT21 KARS1 POLG2 ALYREF EWSR1 RPS23 GDF15 MSH6 LRPPRC XRCC1 HMGB3 AIMP2 HNRNPH1
EIF2AK2 IGF2BP2 DCP1A LIN28B RPS13 CSDE1 SND1 SRP9 RPS17 MPG SFPQ RBM14 PEG10 AIMP1 FUS RPL32 STRAP EDC4 RPL23 PRPF4 GEMIN5 RPL22 RPS6 RPL26 NAA38
HSPA1B POLRMT RNASEH1 DECR1 DTYMK POLR3D RPL23A HPSE TAF15 IARS1 SNRPA1 SNRPD3 HMGB1 MARS1 PARP2 HNRNPDL THRAP3 RECQL EEF1E1 LSM6 CSTF2 KHSRP TARDBP CSTF1 DDX5
RPL31 PATZ1 RFC2 SYNCRIP HSPA9 H1-5 TFAM SNRPD1 POLR3F MSH2 DAP3 RAMAC PRPF3 HADHB RPL17 ACLY H1-10 SRSF1 POLR2H PSPC1 RPS11 DDB2 FUBP3 EXOSC4 MRM1
SSB RBM42 HNRNPC SRSF7 TMEM214 CDH1 SF3B3 MTREX HNRNPA3 LSM1 DARS1 TOE1 TRMT6 RPS26 YBX1 PCBP1 LIG3 CNBP TSLIG2 PABPN1 GTPBP10 NUCLEOLIN C19orf53 XAB2 SERBP1
U2AF2

Link: http://www.ncbi.nlm.nih.gov/gene/219988
